# ZNF417 (zinc finger protein 417)

Organism: Homo sapiens
Source: ChEA3 tissue library, breast
Content: genes co-expressed with the factor in samples of this tissue

Co-expressed genes (300):
ZNF606 ADAM20 CTD-2026D20.3 RP11-479F13.1 RP11-40H20.5 POLR2J2 LCORL ACP7 TUBB4BP7 RP11-290L7.5 CTC-457E21.4 RP11-289A15.1 PHLDB3 PCDHB19P RP3-388M5.8 CCNL2P1 SPATA31A6 CTB-47B8.5 TTC24 OR2A15P TFAP2E RP11-327P2.7 ARHGAP9 DACH2 AC004953.1
EIF4E2P1 ACTN4P1 RP11-109N23.1 EIF4BP1 CTC-459F4.7 ANKRD34B TRBV5-8 RP11-455J15.1 ZNF785 RP13-225O21.5 RP11-467P22.5 RP11-750I4.2 CRYGA IGHVII-51-2 VN1R34P HCG19P SAP18P1 RP11-346J10.2 CEACAMP1 ARAFP1 AC009892.5 SMIM23 SLC25A1P3 CTRC RP11-524L6.3
RP11-104D21.1 OR4A13P RP11-101E5.2 CTB-83J4.3 RFPL4AP5 RP11-107P7.2 RPL7L1P7 MTCL1P1 AC097359.2 LINC00265-3P SLC2AXP1 IL17A MLN AC079325.5 AC007253.1 RPSAP6 DUSP12P1 RP11-529O20.2 ZNF701 SSU72L3 POLD2P1 CST8 OR4B2P CTD-2230M5.3 CER1
RP11-612J15.3 CTC-457E21.5 RP11-588H23.5 CDRT15P5 AC024082.3 CENPVL3 RP11-60C6.5 SSU72L4 OR1AA1P UBL5P3 AL591704.9 OR4C15 CPXCR1 NUTF2P2 RP11-149P14.1 RP11-61D1.3 AKAP14 RP11-656A10.1 RBMX2P1 EEF1GP6 TRBV12-2 ELOCP23 BRD7P5 FERD3L AC008984.5
RPL7P61 RP11-419N10.5 CACNA1S GOLGA8G GIGYF2 GOLGA8UP KRTAP13-5P SLC25A1P1 CTD-2526L21.2 OR10G9 UTF1 RP11-448N11.1 NOS2P2 NUTF2P6 RTL3 ISL1 KRT16P1 RPL21P8 PPP1R2C RP11-7G12.2 HNRNPA1P45 DEFB135 FAM86GP RP11-713P14.1 RPL7P52
OR4F8P RP11-524L6.2 TPMTP4 AC105052.1 ZYG11B CTB-52I2.3 OR52E3P GOLGA8F RP11-241N4.2 RP11-983C2.1 ZNF772 FOXS1 SLAMF6P1 AC083760.1 UNC93A RP11-82K18.2 RP11-185N2.1 HMGN2P41 PSMA8 PRSS44P RP11-493E3.2 RPL18AP14 SPATA31A7 GUSBP8 INSYN2B
RP11-109N23.6 GS1-466O4.5 RDH13 KRT18P60 AC093698.1 DEFA11P BCO1 HNRNPA3P13 AC092835.2 INCA1 OR5AO1P MRPL51P2 CH17-60O17.1 IGHV8-51-1 RBMXP2 BIN2P2 RP11-272L13.2 ZNF814 AC005477.1 RP11-98L5.4 KLF8P1 OR2J4P ATP5PBP2 XIRP1 RP5-890O15.3
ZNF264 RP11-25J3.2 ERVK3-1 ZNF619 OR4C16 VN1R8P CTC-235G5.2 RPS15AP34 RPL7P40 RP11-1259L22.2 DEFB108C SPDYE7P RP11-701B6.1 RP11-169D4.3 ZNF780B RP11-795H16.2 CTD-2331H12.5 RPS10P21 RP11-139F4.2 IFNA17 ZNF776 RPL21P126 RP11-451H23.2 RP4-597N16.1 RP11-134L4.2
CTD-3116E22.6 HMGB1P48 ZNF713 XXBAC-BPGBPG34I8.1 ZNF587 RP11-74D3.2 NAT8 ZNF733P IFNL3P1 RP5-849H19.2 TLCD5 HIGD1AP4 TAPT1 POLR2J3 NTF6G RP11-429H5.1 RPLP0P11 PAICSP5 RP11-45P15.2 RP11-132J14.3 RP11-123M21.2 IKZF3 VN1R9P RP11-684B2.5 NPM1P28
ARL2BPP4 RP11-476B13.2 HCFC2P1 RP11-136I13.2 PLEKHA1 KRT16P3 ZNF141 KNDC1 ZNF714 KRT8P1 RP11-346J10.3 SLC25A5P6 ZNF782 FOXN1 GRM5 CTD-2313N18.8 CTD-2325K12.1 MTND1P22 LPA DCDC2C RP11-1152B5.1 CXXC1P1 RP11-267D19.2 KIF6 IGHV3-52
ZBTB37 CPT1C ZFAND4 ZNF808 ARRB2 FAM187B C1orf167 CEP295 RP3-432I18.1 PRSS45P RETREG2 RP11-144A16.3 ZNF708 JUND PCDHB11 VWA2 RP11-380N8.6 ZNF771 TTC21B HCG27 OR1L4 CTD-2021A8.3 RP11-182I10.1 FMO11P MDM4
IGHV3-50 ZNF841 NPFFR1 P2RX4 CTD-2245F17.3 RP11-101E19.7 RP11-355K23B.1 ZNF418 AC011290.5 PNPT1P1 C2orf80 RP11-706C16.13 RP11-252A24.2 VPS13B UBE2Q2P2 LY6G5C DUSP15 HEXIM1 TSPYL2 ZNF329 KLHL9 PRAMEF27 KIF26B CD300LD IMMP1LP1
